mononuclear cell migration
Canis lupus familiaris, Gene Ontology annotations

The movement of a mononuclear cell within or between different tissues and organs of the body.

Identifier: GO:0071674
Parent terms: is a leukocyte migration
Child terms with annotated genes: monocyte chemotaxis (11); monocyte extravasation (3); dendritic cell migration (5); lymphocyte migration (32); macrophage migration (7)
Aspect: biological process
Evidence codes: IEA electronic annotation

Genes annotated directly (1):
- LGALS3 (galectin 3): involved in, IEA

Further genes annotated to more specific terms (47):
- A0A8I3S9C7
- ALOX5 (arachidonate 5-lipoxygenase)
- ANXA1 (annexin A1)
- CADM1 (cell adhesion molecule 1)
- CCL19 (C-C motif chemokine ligand 19)
- CCL21 (C-C motif chemokine ligand 21)
- CCL26 (C-C motif chemokine ligand 26)
- CCL3 (chemokine (C-C motif) ligand 3)
- CCR1 (chemokine (C-C motif) receptor 1)
- CCR2 (C-C motif chemokine receptor 2)
- CCR6 (C-C motif chemokine receptor 6)
- CCR7 (C-C motif chemokine receptor 7)
- CD99 (CD99 molecule)
- CKLF (chemokine like factor)
- CORO1C (coronin 1C)
- CRTAM (cytotoxic and regulatory T cell molecule)
- CTSG (cathepsin G)
- CXCL10 (C-X-C motif chemokine ligand 10)
- CXCL11 (C-X-C motif chemokine ligand 11)
- CXCL13 (C-X-C motif chemokine ligand 13)
- CXCL16 (C-X-C motif chemokine ligand 16)
- CXCL17 (C-X-C motif chemokine ligand 17)
- EDNRB (endothelin receptor type B)
- FLT1 (fms related receptor tyrosine kinase 1)
- FUT4 (fucosyltransferase 4)
- GAS6 (growth arrest specific 6)
- GATA3 (GATA binding protein 3)
- GNAI1 (G protein subunit alpha i1)
- GPR15LG (G protein-coupled receptor 15 ligand)
- GPR183 (G protein-coupled receptor 183)
- GPR25 (G protein-coupled receptor 25)
- HSD3B7 (hydroxy-delta-5-steroid dehydrogenase, 3 beta- and steroid delta-isomerase 7)
- ITGAL (integrin subunit alpha L)
- JAML (junction adhesion molecule like)
- LOC111093726 (uncharacterized LOC111093726)
- LOC119868795 (CD99 antigen-like)
- MSMP (microseminoprotein, prostate associated)
- PDGFB (platelet derived growth factor subunit B)
- PECAM1 (platelet and endothelial cell adhesion molecule 1)
- PLEC (plectin)
- PTPRO (protein tyrosine phosphatase receptor type O)
- S1PR1 (sphingosine-1-phosphate receptor 1)
- SLC12A2 (solute carrier family 12 member 2)
- TAFA4 (TAFA chemokine like family member 4)
- TBX21 (T-box transcription factor 21)
- WNK1 (WNK lysine deficient protein kinase 1)
- XG (Xg glycoprotein)
